# Base-Excision Repair AP Site Formation

Organism: Homo sapiens
Source: miEAA, miRPathDB Reactome mature

microRNAs (31):
hsa-miR-6802-5p, hsa-miR-296-3p, hsa-miR-6822-3p, hsa-miR-1276, hsa-miR-146a-3p, hsa-miR-652-3p, hsa-miR-6839-3p, hsa-miR-629-5p, hsa-miR-5004-3p, hsa-miR-4483, hsa-miR-6766-5p, hsa-miR-3940-5p, hsa-miR-1293, hsa-miR-4766-5p, hsa-miR-1238-5p, hsa-miR-4507, hsa-miR-8078, hsa-miR-8057, hsa-miR-6748-5p, hsa-miR-4758-5p, hsa-miR-34a-5p, hsa-miR-5693, hsa-miR-363-5p, hsa-miR-92b-5p, hsa-miR-1287-5p,
hsa-miR-760, hsa-miR-6756-5p, hsa-miR-3935, hsa-miR-98-5p, hsa-miR-6745, hsa-miR-138-5p
